Organism: Homo sapiens
Source: ChEA3 tissue library, lymphatic
Content: genes co-expressed with the factor in samples of this tissue

Co-expressed genes (300):
CABP2, LL0XNC01-16G2.1, SLC38A8, CLCNKA, PRAMEF15, PRAMEF33, BPIFA2, SLC12A1, CYP2A6, IL25, PAX2, SLC26A3, PRAMEF4, UNC93A, CRYAA, CH507-152C13.3, STRC, KRT87P, ONECUT1, UROC1, TRIM50, AC005034.2, ITLN2, GHRH, SLC22A31,
RP1-81D8.4, SLC13A2, CYP19A1, CKMT1A, CKMT1B, PRAMEF10, FGF21, PCSK9, GLDN, IL20, SLC15A5, OTOP2, CYP21A2, CES1P1, MOS, CYP11A1, BANF2, HTR1A, RP11-166N6.1, CYP2B6, NECAB2, TBC1D3, BCL2L10, PRODH, OR4K8P,
CYP2A7P1, FBXO27, SLC22A14, CYP2A7, GPR32, TRIM64DP, CH507-42P11.2, FEZF1, CTAG1B, IGFBP1, MT3, RP11-302F12.1, PRSS54, GPR139, TMEM92, TEKTL1, OPN4, CATIP, CDC27P1, FAM47DP, RHBDF1P1, TGM7, TRIM51JP, CAMK2N2, BARHL2,
DUSP13B, NCAN, ATP4A, GPC4, CYP11B2, FN3K, RP5-1024G6.9, PRAMEF25, OR2T1, RP11-1003J3.1, DUSP9, CRIP3, RP11-240B13.2, DUSP23, RP11-293B20.2, SLC6A6P1, RP11-332P22.2, DEFB112, WI2-2373I1.1, AVPI1, MTND5P18, TLE6, PROP1, CBLN1, XXBAC-B33L19.10,
SLC22A6, OR10S1, CATSPER4, GOT1L1, ACTRT1, PPP6R2P1, MASP2, TCHHL1, WFDC10A, AC007325.2, RP11-248B24.5, NAT8, DRD5P2, KRTAP10-4, CES5A, CH17-78J1.1, UPP2, SPATA31E2P, HSD11B1, KRTAP13-1, SULT4A1, OR4L1, TBC1D21, DNM1, RP5-965K10.3,
RP13-279N23.2, OR2T4, RPS28P1, OPTC, SPANXA1, SPANXA2, CIMIP4, MUC7, RP11-350E12.4, CXorf66, LCN12, KRTAP10-7, NKX1-1, RAB40B, RESP18, ASS1P7, SYT7, VAX2, FAHD2A, SAXO1, PLPPR1, RP11-365O16.1, PMFBP1, SLC22A17, SPZ1,
CYP3A7, ACSF2, LHX3, KRT3, DGAT2L7P, OR2M2, OGDHL, OR10P1, PRAMEF11, OR7A10, MRPL42P4, TESC, GJA10, KRT76, PRNT, NTMT1, IL17D, SPATA31A3, CTB-50L17.14, CFAP90, RP4-583P15.14, C5AR2, HDHD3, USP17L9P, CCT8L2,
OR2G2, ZAN, PRAMEF2, REXO1L6P, NR1I3, CIB4, ATP13A5, RP11-89B16.2, NOBOX, KRT127P, RP11-137P24.5, HTR3D, SEPTIN12, RHO, NLRP13, GRXCR2, GAS2L2, LCN9, SCTR, OR52R1, CTH, APOC2, LBX1, VCX3B, CYP2A13,
TRMT112P4, CCDC185, SIK1, MYMK, WBP1LP6, RP11-19P22.7, RP11-719N22.1, AC124944.4, TRIM31, IQCF4P, RP11-41L14.1, CEBPA, RIPPLY1, AC012075.1, CHI3L1, GLS2, NPY4R, BX842568.1, TCEA2, ABC9-43961700F1.1, OR10J9P, ERICH5, RP11-212J19.1, KCNA10, RP3-474G15.1,
ALDH1L1, HNRNPCL3, AC007326.9, ACNATP, A1BG, PRAMEF6, AC138472.4, RP6-29D12.2, PAK5, RP11-692N5.2, HOXB1, RP11-692E14.1, CATSPERD, FAM20A, ATP5PBP4, MVK, OR2A14, GOLT1A, HSF2BP, PCBD1, CIMIP2C, RHOD, CDH22, TGM6, OR8J3,
PRAMEF18, OR8A1, UGT2A2, RP1-203C2.4, SAGE3P, OR7C2, STRA8, RP11-702C7.2, SPATA31D2P, OR1E3, PPP1R2C, CEND1P1, KRTAP10-3, TMIGD1, CH507-145C22.2, KRTAP4-12, PRSS41, RP1-63P18.2, SPANXN1, FA2H, RPS26P43, CT47A12, CSHL1, OR6K6, RCC2P3,
VN1R48P, PTGDS, VTA1P1, MUC2, NPSR1, USP17L7, RP11-24M17.5, RP11-438O11.1, RP11-325E14.2, SPATA31A6, ACER1, C9orf50, UBTFL3, OR7E25P, MROH5, SLC25A38, CLRN2, SLC13A3, DHODH, TOPAZ1, CPNE9, EFNA1, PRAMEF19, MRPL41, GHRHR

Transcription factor: LHX5 (LIM homeobox 5)
